# USH2 complex

Organism: Homo sapiens
Source: Enrichr library Jensen COMPARTMENTS
Set type: proteins located in a subcellular compartment
Resource: http://compartments.jensenlab.org/

Genes (24):
ADGRV1, CDH23, CHML, CIB2, CLRN1, ESPN, EYS, GRK1, GRK7, GSK3B, HARS1, OPA1, PCDH15, PDC, PDE6B, PDZD7, PES1, RPGR, SLC4A7, SLC4A8, USH1C, USH1G, USH2A, WHRN
